Organism: Xenopus laevis
Source: Gene Ontology annotations
Aspect: biological process
Evidence codes: IEA electronic annotation; ISS sequence or structural similarity; NAS non-traceable author statement

Genes annotated directly (3):
- mad2l2.S (mitotic arrest deficient 2 like 2 S homeolog): acts upstream of or within, NAS PMID:11459825
- ube2s.L (ubiquitin conjugating enzyme E2 S L homeolog): acts upstream of or within, ISS; IEA
- ube2s.S (ubiquitin conjugating enzyme E2 S S homeolog): acts upstream of or within, ISS; IEA

Genes annotated directly: acts upstream of or within, IEA (5):
- anapc10.L (anaphase promoting complex subunit 10 L homeolog)
- anapc10.S (anaphase promoting complex subunit 10 S homeolog)
- anapc11.L (anaphase promoting complex subunit 11 L homeolog)
- anapc4.L (anaphase promoting complex subunit 4 L homeolog)
- cdc26.L (cell division cycle 26 L homeolog)

Genes annotated directly: acts upstream of or within, ISS (5):
fbxo31.L, anapc16.L, anapc15.L, fbxo31.S, ube2c.L

GO term: anaphase-promoting complex-dependent catabolic process
The chemical reactions and pathways resulting in the breakdown of a protein or peptide by hydrolysis of its peptide bonds, initiated by the covalent attachment of ubiquitin, with ubiquitin-protein ligation catalyzed by the anaphase-promoting complex, and mediated by the proteasome.
Identifier: GO:0031145
Synonyms: anaphase-promoting complex-dependent proteasomal ubiquitin-dependent protein breakdown; anaphase-promoting complex-dependent proteasomal ubiquitin-dependent protein catabolic process; anaphase-promoting complex-dependent proteasomal ubiquitin-dependent protein catabolism; anaphase-promoting complex-dependent proteasomal ubiquitin-dependent protein degradation; APC-dependent proteasomal ubiquitin-dependent protein catabolic process; APC-dependent proteasomal ubiquitin-dependent protein catabolism
Parent terms: is a proteasome-mediated ubiquitin-dependent protein catabolic process
